spliceosomal snRNP complex
Aspergillus nidulans FGSC A4, Gene Ontology annotations

A small ribonucleoprotein complex involved in formation of the spliceosome.

Identifier: GO:0097525
Parent terms: is a small nuclear ribonucleoprotein complex
Child terms with annotated genes: U5 snRNP (17); U1 snRNP (15); U2 snRNP (21); U4 snRNP (8); U6 snRNP (7); spliceosomal tri-snRNP complex (23)
Aspect: cellular component
Evidence codes: IEA electronic annotation

Genes annotated directly (2):
- ANIA_02105 (mRNA splicing protein SMD1): part of, IEA
- LSM4: part of, IEA

Further genes annotated to more specific terms (49):
ANIA_01992, ANIA_05098, ANIA_07290, ANIA_02420, ANIA_08015, LSM3, ANIA_04760, ANIA_01188, prp8, ANIA_05530, ANIA_08857, ANIA_10257, ANIA_04090, ANIA_01319, ANIA_05779, ANIA_00109, ANIA_06681, ANIA_10966, ANIA_10719, ANIA_01635, ANIA_06735, ANIA_10758, ANIA_01776, ANIA_01249, ANIA_10561,
ANIA_00767, ANIA_02848, ANIA_00632, ANIA_04665, ANIA_01408, ANIA_01468, ANIA_06903, ANIA_00714, ANIA_09085, ANIA_01802, ANIA_10574, rse1, ANIA_01260, ANIA_02007, AN1951, ANIA_10963, ANIA_00727, ANIA_01495, ANIA_07447, lea1, ANIA_00328, ANIA_10194, ANIA_06501, LSM5
